Disease: ovary adenocarcinoma
Species: Drosophila melanogaster
Database: Alliance of Genome Resources disease annotations
Description: An ovarian carcinoma that derives from epithelial cells of glandular origin.
Identifier: DOID:3713
Synonyms: adenocarcinoma of the ovary; ovarian adenoacanthoma; ovarian adenocarcinoma
Parent terms: is a adenocarcinoma; is a ovarian carcinoma
Child terms with annotated genes: ovary serous adenocarcinoma (2)
Evidence codes: IEA electronic annotation

Associated genes (10):
- Cyp12e1 (Cytochrome P450 12e1): marker via orthology, IEA based on CYP24A1 (Hsa)
- Cyp49a1 (Cytochrome P450 49a1): marker via orthology, IEA based on CYP24A1 (Hsa)
- Cyp12a4 (Cytochrome P450 12a4): marker via orthology, IEA based on CYP24A1 (Hsa)
- CycD (Cyclin D): marker via orthology, IEA based on CCND3 (Hsa)
- Cyp301a1 (Cytochrome P450 301a1): marker via orthology, IEA based on CYP24A1 (Hsa)
- Cyp12d1-d (Cytochrome P450 12d1 distal): marker via orthology, IEA based on CYP24A1 (Hsa)
- Cyp12d1-p (Cytochrome P450 12d1 proximal): marker via orthology, IEA based on CYP24A1 (Hsa)
- Cyp12c1 (Cytochrome P450 12c1): marker via orthology, IEA based on CYP24A1 (Hsa)
- Cyp12a5 (Cytochrome P450 12a5): marker via orthology, IEA based on CYP24A1 (Hsa)
- Cyp12b2 (Cytochrome P450 12b2): marker via orthology, IEA based on CYP24A1 (Hsa)

Further genes annotated to more specific terms (2):
p53, Bsg
